microRNA set: GO0019213 deacetylase activity
Species: Mus musculus
Database: miEAA, miRWalk GO mature

microRNAs (10):
- mmu-let-7b-5p
- mmu-miR-149-5p
- mmu-miR-195a-5p
- mmu-miR-199a-5p
- mmu-miR-340-5p
- mmu-miR-34a-5p
- mmu-miR-449a-5p
- mmu-miR-7b-5p
- mmu-miR-9-5p
- mmu-miR-93-5p
